Organism: Rattus norvegicus
Source: Rat Genome Database disease ontology annotations
Evidence codes: ISO sequence orthology

Genes annotated directly (1):
- Rrm2b (ribonucleotide reductase regulatory TP53 inducible subunit M2B): ISO from CTD; ISO from OMIM; ISO from ClinVar PMID:06

Disease: autosomal dominant progressive external ophthalmoplegia with mitochondrial DNA deletions 5
A chronic progressive external ophthalmoplegia that has material basis in heterozygous mutation in the RRM2B gene on chromosome 8q22.3.
Identifier: DOID:0111518
Synonyms: autosomal dominant progressive external ophthalmoplegia 5; PEOA5
Parent terms: is a autosomal dominant disease; is a chronic progressive external ophthalmoplegia
